PPP1R3C (Homo sapiens): relations recorded in MSigDB transcription factor motif sets

PPP1R3C has its expression controlled by ARNT; FOXD3; HIF1A; JUN; MAX; MYC; PAX2.